Organism: Candida albicans SC5314
Source: Gene Ontology annotations
Aspect: biological process
Evidence codes: IBA biological aspect of ancestor; IEA electronic annotation; IGI genetic interaction; IMP mutant phenotype; ISO sequence orthology; ISS sequence or structural similarity

Genes annotated directly (5):
- CDL1 (Cdl1p): acts upstream of or within, ISO PMID:19745116
- DCR1 (ribonuclease III): acts upstream of or within, IMP PMID:22173636 | involved in, IBA
- GAR1 (H/ACA snoRNP pseudouridylase subunit): acts upstream of or within, IMP PMID:41105619
- GSP1 (Ran GTPase): acts upstream of or within, ISS PMID:10854789
- TSR1 (Tsr1p): acts upstream of or within, IGI with SGD:S000002218 PMID:20949076

Genes annotated directly: acts upstream of or within, IEA (8):
- CAALFM_C406210CA (RNA-binding GTPase)
- CSI2 (Csi2p)
- UTP18 (Utp18p)
- RPF2 (rRNA-binding ribosome biosynthesis protein)
- SSF1 (rRNA-binding ribosome biosynthesis protein)
- SPB1 (27S pre-rRNA (guanosine2922-2'-O)-methyltransferase)
- CAALFM_CR06840WA (rRNA-binding ribosome biosynthesis protein)
- UTP13 (Utp13p)

Genes annotated directly: involved in, IBA (28):
POP4, CAALFM_C400740WA, CAALFM_C110970WA, CAALFM_C405230CA, IMP4, HCA4, IPI3, DBP2, DBP3, CAALFM_CR09740WA, CAALFM_CR03940WA, RPS7A, MRT4, DBP8, CAALFM_C305160CA, RPS27A, CAALFM_C205750WA, CAALFM_C202710CA, CAALFM_CR10630WA, UTP15, CAALFM_C204570WA, CAALFM_CR00460CA, RPS27, UTP22, JIP5,
UTP21, POP3, ENP1

Further genes annotated to more specific terms (98):
BMS1, BUD22, BUD23, CAALFM_C101160CA, CAALFM_C104040CA, CAALFM_C105720WA, CAALFM_C106540CA, CAALFM_C107090CA, CAALFM_C107570CA, CAALFM_C107960WA, CAALFM_C109710CA, CAALFM_C110620WA, CAALFM_C110880WA, CAALFM_C110950CA, CAALFM_C114080WA, CAALFM_C200410CA, CAALFM_C203000CA, CAALFM_C204120CA, CAALFM_C204820WA, CAALFM_C207040WA, CAALFM_C208840WA, CAALFM_C209160WA, CAALFM_C302350WA, CAALFM_C302840WA, CAALFM_C305860CA,
CAALFM_C306160CA, CAALFM_C306370CA, CAALFM_C306390WA, CAALFM_C403740WA, CAALFM_C405330CA, CAALFM_C405650WA, CAALFM_C406950WA, CAALFM_C502070CA, CAALFM_C504480CA, CAALFM_C504910WA, CAALFM_C602250WA, CAALFM_C602380WA, CAALFM_C702930CA, CAALFM_C703400CA, CAALFM_CR02030CA, CAALFM_CR03200CA, CAALFM_CR04170WA, CAALFM_CR04240CA, CAALFM_CR06450WA, CAALFM_CR07030CA, CAALFM_CR07080WA, CAALFM_CR07310WA, CAALFM_CR10260WA, CAALFM_CR10470CA, CHR1,
DIM1, DIP2, DSE1, ENP2, ERB1, HAS1, HBR3, HIT1, LAS1, LSM6, MAK16, NEP1, NHP2, NOP1, NOP10, NOP14, NSA2, PES1, PWP2, RCL1, REX3, RIB2, RIO2, RMP1, RPF1,
RPL35, RPL37B, RPL7, RPL82, RPL8B, RPP1, RPS13, RPS16A, RPS19A, RPS21B, RPS28B, RRP15, RRP42, RRP6, RRS1, SAS10, SNR52, SNU13, SNU66, SOF1, TSR2, UTP4, UTP5

GO term: rRNA processing
Any process involved in the conversion of a primary ribosomal RNA (rRNA) transcript into one or more mature rRNA molecules.
Identifier: GO:0006364
Parent terms: is a RNA processing; is a rRNA metabolic process; part of ribosome biogenesis
Child terms with annotated genes: rRNA modification (20); maturation of 5.8S rRNA (29); maturation of LSU-rRNA (30); endonucleolytic cleavage of tricistronic rRNA transcript (SSU-rRNA, 5.8S rRNA, LSU-rRNA) (14); maturation of 5S rRNA (1); rRNA 5'-end processing (3); maturation of SSU-rRNA (47); rRNA 3'-end processing (9)
